Organism: Homo sapiens
Source: ChIP-Atlas target genes
Method: ChIP-seq peaks within 1 kb of the transcription start site, averaged over public experiments; at most 1,000 genes are listed

Genes ranked by mean peak score (1000):
TRIB1 MAP2K3 GSN S100A2 ANKRD1 AXL MSANTD3 KCNMA1 KPNA7 STK40 STAT6 EMP3 LMNA SPRED2 YJU2B VIM CSRNP1 HRH1 MBNL2 RTN4 COQ8B SLC25A45 TNFRSF12A ERCC1 MTRNR2L8
RFFL SRI KRT80 SLFN12 ITPKC RHOBTB2 KLHL4 UGT2B7 MTRNR2L2 EFR3A ZBTB38 PCGF5 NDST1 COTL1 LY6K TAGLN2 HDAC7 TM4SF4 GNAL PPP2R5B ISG20 FGL1 DHRS9 SUN1 TLR6
FAM107B DDX60L CTNNAL1 MICALL2 ITPRIP FOSL2 COL7A1 CREB5 DAGLB MAPRE2 BFSP1 VGLL4 SEPTIN9 BEST3 SRPX2 RHBDF1 PTPRH CD59 MIDEAS EIF4E SH3BP4 CLCF1 SLC45A4 LARP1 SMAD3
ADGRF4 IKBKG SULT1A4 SULT1A3 SPOP NNMT KRT8 GBE1 PIWIL2 TUBA1C NR1D1 NIBAN2 PTPRM DDIT3 SACK1G TGFBR2 NOCT PKD1L2 TM4SF20 MCTP1 NEDD4 POGLUT3 EMP1 ARL14 MAP3K7CL
GPAT3 PLEC PRNP CAPN2 ADGRG1 ZKSCAN1 PTP4A1 CXCL8 CAMKK1 ATP8B3 SPATA12 SLC3A2 CLU SH2D5 RAI14 TBC1D22A PARP4 ROCK2 CTNNA1 HEXB CUEDC1 RBM25 MCC IL31RA LIMK1
GFOD1 SLC2A14 TRAPPC3 S100A3 NEBL TES B3GALNT2 AGTRAP LYPD1 TMEM65 S100A12 CIDEC BMERB1 SLC25A28 PLEKHG4 CELF1 VWA5A ARL14EPL INPP4B NME1-NME2 NME1 RXRA SMAD7 YAP1 LAMC1
DAW1 HOXC10 ANKRD40 RRAS E2F4 CPA4 P4HTM BZW2 FGF1 FGD4 IL7R TNFAIP3 KRT18 VPS35L LOC101928841 KCTD20 MAFF ABL2 TBL1X RCL1 SGMS2 PPFIBP2 F3 PXT1 NPAS1
UBALD1 NT5C2 IGF2BP2 SYNPO UBALD2 DNAJB2 CIITA MICAL2 CRABP2 SERPINB8 UBE2I RHBDD3 EWSR1 IFRD1 TLN2 GPR39 BMF AGAP11 MAP7D1 GPN1 CCDC121 MRPL28 SSTR5 TIGD5 EEF1D
WDR45 ABCB6 ALOXE3 PXMP2 POLE UBXN4 IQCN PKP3 DENND3 PDE2A ARID3A ACSL1 ANKRD28 RPL24 LGALSL TNPO1 ERBB3 PPP1R15A RIN1 PPP3CB JAK2 FZD1 HAVCR1 ZYX NFKBIA
SLC22A4 SLC7A6 EVI2B DST HPD TRPC4AP SNX15 ABCG1 GABARAPL1 EIF5A2 MGAT5B B4GALT5 TRMO MICALL1 CHN1 RGPD2 RGPD1 VASP FBXO46 MARCHF4 RC3H1 LOC100289561 CELF3 CAMTA1 RBAK-RBAKDN
RBAK PDCD1LG2 PSORS1C1 BCAR1 FADD UNK ALOX5AP CCDC106 ZNF219 WRAP53 TP53 CCDC198 TTC39C PPP1R13L POLR1G ZBTB20 UPP1 CASP8 DHRS3 ANXA3 PTPRN KLF7 MAST2 RPN2 DLX4
DNASE1L1 RELA RNF121 LOC100133315 CLCN3 POM121 NUAK1 SH3D19 CD109 ELF1 MROH8 SYBU WDR74 KIAA1217 SPATA1 GNG5 PHF19 AMN1 RAB13 SPAG9 CAP2 REPIN1 TTC39A KRTAP2-3 NRL
DCAF11 SERTAD1 TM4SF19 BRD2 PRIM2 IL16 EEF1A1 ENKUR PRR7 RAB39B GPRC5A SLC9A8 GLRX TNRC6B CACUL1 MT2A ATF3 ZSCAN31 APOH NEK2 TFPI OSMR APOBEC3B DTNA DYNLT4
LOC388282 JARID2 JMJD1C RPAP3 BTBD19 SDSL TAX1BP3 EMC6 LYPLA2 PSMD9 BLTP3B TMEM9 TSKU RBPJ TPRA1 MTMR2 LAPTM5 HSCB CHEK2 CHMP4B ANK3 IL6R SYTL2 MEF2C GRSF1
TCEANC TMEM184A SLC1A5 EYA1 AP3S1 LEKR1 SFN ZNF274 SMARCD3 GBP2 RAB30 OSGIN1 FURIN NBEAL1 SRXN1 RPS29 SCN1B PDE4D PRDM10 AJUBA SLC25A19 ACYP2 VWA5B2 MTHFR CLCN6
MGAT5 CD63 CAPNS1 RANBP6 ACTR1B UNC13D PHACTR4 TMEM43 CXCL2 BAIAP2 TUBB6 ADIPOR1 CHRNA9 OGFOD2 RPL17 ABHD2 ANXA2 SLC67A1 GPR3 RPL17-C18orf32 KRTAP2-4 VAMP5 FNIP1 RAB11FIP3 PALLD
RAPGEF3 SHANK2 IGFN1 ETS1 EEF1A2 FUNDC2 CYFIP1 NCEH1 ROBO4 SLC41A2 ZMYND11 KPNA4 WASF2 UNKL TPM2 PUSL1 HHIPL2 ACAP3 GPR137 RASGRF1 AGXT2 PCBP3 TMPRSS9 POLD4 NPTN
SEC14L1 MILR1 PPCDC NFATC2 BLCAP NPAS4 NKIRAS1 VOPP1 UBR1 DSTN SBNO1 MRPS24 UCN2 S100A16 ITIH4 NEK10 PHLDB2 ATOSB NOLC1 NBR1 CYP4F11 SLC22A23 KRTAP21-3 MFAP4 MGST3
MTHFD2L PPP1R14B ANXA4 MFN2 LAT2 AAK1 MCL1 ITGB1 C4orf51 USP42 LSMEM1 CNPY3 CCL26 SULT2B1 HDAC9 FSTL3 UGT2B10 TRIP6 BZW1 ZFP1 MET CAV1 CD55 CA13 COL12A1
PPP6R1 ENO3 AKR1C3 FBXO5 SERPINB7 KRTAP4-9 ECM1 ZNF764 ZNF3 ACADVL RAET1L ANK1 KLF4 SVIL PAK6 RNF168 DNMBP DNPEP MYADM TUBB3 SLC35G2 IFI16 CYP3A5 LNX1 AHCYL1
BCL2L13 KRT16 AHI1 SIAH2 SLC45A3 MYL6B CYP2R1 TYSND1 ETV4 ABCC3 PHLDA2 ASB9 DEDD H3-3B MDC1 ANKRD17 STX3 LONRF3 PIAS3 EZR LRRFIP2 AKR1B15 SLC49A4 HSPBAP1 FCRLB
ALDOA LYST LOC645177 LINC02909 CHI3L2 CCNI DUSP6 RPA3 EIF4G1 RCAN1 EPCAM UCHL5 RO60 STAT3 PIK3CD LOC100996750 KRTAP4-7 SF3A2 PLEKHJ1 SLC25A10 C1orf226 LAMC2 MAD2L1BP MREG ARID2
SRSF2 MFSD11 SLC39A13 VWA7 CLDN2 SERPINE1 PNPLA8 BCL3 ASXL1 TNC SHC4 IQCF1 SP6 LRATD2 JPH2 TMEM265 ITGB4 FXYD2 ASAP1 EIF5 HES4 CYTH1 POM121C DLC1 TEAD1
GPR87 CHCHD4 PERP SYT12 AHNAK GATAD2A SIRT4 CYP19A1 SPINK13 SSH2 EFCAB5 GRB7 AKR1B10 SLC7A11 DENR GNAI1 ZNF335 PCNX2 KLRC2 SRP68 PSAP SBK3 CHML NF1 NAA16
MTRF1 TMEM18 BACH1 BCAT1 KSR1 ZNF227 ELL2 STMP1 SERTAD4 ANKRD22 LINC01638 OPN3 NRG1 NUDT18 GSG1 FAM111B FOXJ3 COQ10B TEX2 CNTN1 ACCS MSANTD4 TMIGD3 CCR7 TGIF1
PALD1 LTA4H PDZK1 ODAPH ZFAND5 KLHL21 BIN1 LPXN C15orf62 SNX29 SYT8 PRDM11 APTX ZNF235 CMSS1 SYNGR2 KCTD11 KLRC4-KLRK1 KLRC4 SPECC1 APP RBM7 C11orf71 LTBP1 GSPT1
KMT5C AP2S1 NPIPB11 BLMH ITGB2 P2RY6 MAP1B SYNRG SGPP1 AKR1C1 GLIPR1L2 WDR59 PAK1 FOSL1 EIF3J H4C8 NOS3 AZIN1 VSX1 HSD17B8 ATG5 GLRX2 TMEM205 CCDC159 SARAF
ZNF233 CRLS1 ITGA5 PAPLN ZNF623 LRRC59 TIPRL GSDMC KRT5 ZFP91 DHX30 TMTC4 STAT5B EGFR SP140L GTPBP2 PURB SPTBN5 SMAGP ZNF362 SESN2 ACVR1 PLS1 POLDIP3 PLD1
HMGA1 TBC1D15 E2F6 SH3TC2 BGLAP MTMR4 LAMB3 TFE3 GLIPR1 TMEM156 SNCG TXNRD1 KDSR LCN2 RNF10 AKT3 PISD MTFP1 TNFAIP1 RAPGEF1 TLR4 TFAP2A FKBP9 SFT2D3 MATCAP2
CTHRC1 CLTC DMPK PYDC5 GSTP1 MXRA8 KBTBD7 LBX2 HGSNAT BIRC2 C10orf90 MICA IFT20 ACOT2 NT5DC3 RIC8B ZNF593 KRTAP1-5 C1orf232 TRIM16L ANLN NPC1 TMEM63C ZBED2 DHX8
MYL6 DACT2 SPHK2 RPL18 GLI3 AKR1C2 NDRG1 FGA ARHGDIB DAPP1 AMPD3 PSMD14 RANGAP1 PCMT1 ACOT7 RAB29 MOCOS KEAP1 USP3 RCN1 H4C3 XKR8 PTX3 RPL27 BCL6
MAN1C1 PTPN21 YPEL4 PKIB RNF34 CLEC2B N4BP2 CIC PAXX ADCY7 ADAP1 MAP3K9 RAD23A MDFI PLEKHG5 DCLK1 UBE2D1 LIMA1 IBA57 SRPK2 IL6 PREX1 RAB17 TNFAIP6 LRP1
GAB2 HILPDA CLSTN1 OSBPL7 MED17 MTRNR2L9 MAP3K10 XPOT ADGRF2P DNAJC28 MDM2 SH3RF2 CLUH DTNB RAPGEF5 C18orf63 ESYT2 UGT2B28 SYNE3 GLIS1 C12orf57 FLNC RNF19A RUNX1 ZNF165
PPP1R11 TRAF1 CYCS PLS3 CSF2 CUTA ABTB1 CPNE2 KIAA0319 TIMP1 SLC36A4 PPP5D1P CALM3 SOCS3 RBMXL1 KYAT3 FADS3 IST1 PDE12 THEM6 ABLIM1 SRGN FCRLA CRKL VAV3
RBBP5 PARP2 MAST4 SACK1A RAB34 IL15RA LAMA3 SLCO1B3 RERE SLC35E2A PUM3 PI3 COL8A1 IBTK RHOQ ATP6V1E2 SPHK1 TACC2 SNX24 TMIE ALS2CL ZPBP2 ATG101 BHLHE40 CCL3
AGPAT4 PHLDB1 PMCH CSNK1E HNRNPH1 GCNT1 ARHGAP24 DUSP1 DDI2 FRMD6 ZNF674 SDCBP GSE1 SLC7A5 ZC3H4 GALE ALDH3A2 TDP2 ACOT13 ARIH1 LZTFL1 RPL6 ENO1 CCDC12 DIPK1B
CD14 H4C5 ARL1 CYP3A43 C4orf54 WHR1 DXO GNPDA1 HES1 CLTB PTPN11 BCL2A1 IGFBP6 MMACHC CCDC163 CALM2 TRIM65 EDN3 TXNDC15 RDH12 PDAP1 BUD31 SLC12A7 C2orf78 ATP2C1
SLC35A4 APBB3 MRPS16 UBC C20orf141 F11R BSDC1 AIG1 POLG INTS1 EPHA2 POLR1D LNX2 KLK6 DEFB135 IL21R ECH1 COPS5 RNF39 FOCAD RASSF8 TM9SF3 ARSB CREM ALDH3A1
L3HYPDH TJP2 SNAP47 UGT1A6 DUSP14 C8orf74 JUN RALB ARG2 CLIC1 VDR FAAP20 MAP1LC3B2 RILP TDP1 NEDD4L AIM2 CCDC107 TTC6 FOXA1 LSM14A TRIM5 MYDGF TBK1 PLGRKT
ELF4 PPP1R18 RBM42 ZNF76 RAB11B MCM4 TRAF3IP3 PRKAG2 APOA5 KIF21A GMDS SAAL1 ALCAM GREB1 SEC24A MAP3K13 TOR4A PTAFR EIPR1 ULBP2 FAM131B AP1G1 PAFAH1B2 ZNF12 BAG3

Factor: JUNB (JunB proto-oncogene, AP-1 transcription factor subunit)
